Pyruvate metabolism
Mus musculus, Enrichr library KEGG 2019 Mouse

Set type: genes taking part in a curated pathway
Resource: https://www.kegg.jp/

Genes (38):
- Acss2 (acyl-CoA synthetase short-chain family member 2)
- Dld (dihydrolipoamide dehydrogenase)
- Ldhd (lactate dehydrogenase D)
- Acaca (acetyl-Coenzyme A carboxylase alpha)
- Aldh1b1 (aldehyde dehydrogenase 1 family, member B1)
- Pcx (pyruvate carboxylase)
- Pck1 (phosphoenolpyruvate carboxykinase 1, cytosolic)
- Acat2 (acetyl-Coenzyme A acetyltransferase 2)
- Grhpr (glyoxylate reductase/hydroxypyruvate reductase)
- Pdha1 (pyruvate dehydrogenase E1 alpha 1)
- Me1 (malic enzyme 1, NADP(+)-dependent, cytosolic)
- Acyp2 (acylphosphatase 2, muscle type)
- Acacb (acetyl-Coenzyme A carboxylase beta)
- Me3 (malic enzyme 3, NADP(+)-dependent, mitochondrial)
- Hagh (hydroxyacyl glutathione hydrolase)
- Acyp1 (acylphosphatase 1)
- Fh1 (fumarate hydratase 1)
- Me2 (malic enzyme 2, NAD(+)-dependent, mitochondrial)
- Aldh3a2 (aldehyde dehydrogenase family 3, subfamily A2)
- Dlat (dihydrolipoamide S-acetyltransferase)
- Aldh9a1 (aldehyde dehydrogenase 9, subfamily A1)
- Pkm (pyruvate kinase, muscle)
- Ldha (lactate dehydrogenase A)
- Pdhb (pyruvate dehydrogenase (lipoamide) beta)
- Pck2 (phosphoenolpyruvate carboxykinase 2 (mitochondrial))
- Aldh2 (aldehyde dehydrogenase 2, mitochondrial)
- Ldhc (lactate dehydrogenase C)
- Acss1 (acyl-CoA synthetase short-chain family member 1)
- Ldhb (lactate dehydrogenase B)
- Mdh1 (malate dehydrogenase 1, NAD (soluble))
- Pdha2 (pyruvate dehydrogenase E1 alpha 2)
- Pklr (pyruvate kinase liver and red blood cell)
- Aldh7a1 (aldehyde dehydrogenase family 7, member A1)
- Acat1 (acetyl-Coenzyme A acetyltransferase 1)
- Acot12 (acyl-CoA thioesterase 12)
- Ldhal6b (lactate dehydrogenase A-like 6B)
- Mdh2 (malate dehydrogenase 2, NAD (mitochondrial))
- Glo1 (glyoxalase 1)
